Organism: Xenopus laevis
Source: Alliance of Genome Resources disease annotations
Evidence codes: IEA electronic annotation

Associated genes (2):
- slc35a1.L (solute carrier family 35 (CMP-sialic acid transporter), member A1 L homeolog): implicated via orthology, IEA based on SLC35A1 (Hsa)
- slc35a1.S (solute carrier family 35 (CMP-sialic acid transporter), member A1 S homeolog): implicated via orthology, IEA based on SLC35A1 (Hsa)

Disease: congenital disorder of glycosylation type IIf
A congenital disorder of glycosylation type II that has material basis in an autosomal recessive mutation of the SLC35A1 gene on chromosome 6q15.
Identifier: DOID:0070258
Synonyms: carbohydrate deficient glycoprotein syndrome type IIf; CDG2F; CDG IIF; CDGIIF; CMP-sialic acid transporter deficiency; congenital disorder of glycosylation type 2F
Parent terms: is a congenital disorder of glycosylation type II; is a autosomal recessive disease
